Disease: autosomal dominant intellectual developmental disorder 39
Species: Mus musculus
Database: Alliance of Genome Resources disease annotations
Description: An autosomal dominant intellectual developmental disorder that has material basis in an autosomal dominant heterozygous mutation in the MYT1L gene on chromosome 2p25.3.
Identifier: DOID:0070069
Synonyms: autosomal dominant mental retardation 39; autosomal dominant mental retardation 39, and obesity; autosomal dominant non-syndromic intellectual disability 39; INTELLECTUAL DISABILITY, AUTOSOMAL DOMINANT 39; MRD39; MYT1L-RELATED CONDITION
Parent terms: is a autosomal dominant intellectual developmental disorder
Evidence codes: IEA electronic annotation; TAS traceable author statement

Associated genes (1):
- Myt1l (myelin transcription factor 1-like): implicated, TAS (Myt1l<em1Jdd>) PMID:34614421; TAS (Myt1l<em1Mwer>) PMID:35538503 | implicated via orthology, IEA based on MYT1L (Hsa)
